Gene set: HS819T
Species: Homo sapiens
Database: Harmonizome dataset CCLE Cell Line Gene CNV Profiles
Description: disease: chondrosarcoma (Cell Line Ontology, CLO_0004135)
Set type: cell line
Association: gene-cell line associations by copy number variation of gene across cell lines
Measurement: copy number variation by microarray

High copy number (2):
- MIR511 (microRNA 511)
- MRC1 (mannose receptor C-type 1)

Low copy number (26):
NOTCH4, DPP3, TNR, PLEKHA6, FCGR2B, TSGA10, TRIOBP, EPPK1, IRAG1, CPAMD8, KCNJ4, KIFC3, B4GALNT3, KIF26B, GOLGA8DP, KLF7, CNTN3, MPG, RHBDF1, MYH11, NDE1, MAPT, LCE1C, CLCNKA, POTEG,
GUSBP15
